# Thymus-b Cell

Organism: Homo sapiens
Source: Enrichr library Tabula Sapiens
Set type: marker genes of a cell type
Resource: https://tabula-sapiens-portal.ds.czbiohub.org/

Genes (100):
- RPL28 (ribosomal protein L28)
- RPLP2 (ribosomal protein lateral stalk subunit P2)
- RPS29 (ribosomal protein S29)
- RPS28 (ribosomal protein S28)
- RPL4 (ribosomal protein L4)
- RPS5 (ribosomal protein S5)
- RPL21 (ribosomal protein L21)
- RPS27A (ribosomal protein S27a)
- RPL27 (ribosomal protein L27)
- CD37 (CD37 molecule)
- RPLP0 (ribosomal protein lateral stalk subunit P0)
- CXCR4 (C-X-C motif chemokine receptor 4)
- EEF1B2 (eukaryotic translation elongation factor 1 beta 2)
- RPL5 (ribosomal protein L5)
- RPS13 (ribosomal protein S13)
- RPS2 (ribosomal protein S2)
- CD74 (CD74 molecule)
- ACTG1 (actin gamma 1)
- RPL14 (ribosomal protein L14)
- HLA-DPA1 (major histocompatibility complex, class II, DP alpha 1)
- MT-ND4L (mitochondrially encoded NADH 4L dehydrogenase)
- PFDN5 (prefoldin subunit 5)
- MT-ATP6 (mitochondrially encoded ATP synthase 6)
- EEF1D (eukaryotic translation elongation factor 1 delta)
- RPSA (ribosomal protein SA)
- RPL7A (ribosomal protein L7a)
- RPL34 (ribosomal protein L34)
- KLF2 (KLF transcription factor 2)
- FAU (FAU ubiquitin like and ribosomal protein S30 fusion)
- RPL32 (ribosomal protein L32)
- HLA-DRA (major histocompatibility complex, class II, DR alpha)
- FTL (ferritin light chain)
- RPL8 (ribosomal protein L8)
- BTG1 (BTG anti-proliferation factor 1)
- FTH1 (ferritin heavy chain 1)
- B2M (beta-2-microglobulin)
- RPS18 (ribosomal protein S18)
- H3-3B (H3.3 histone B)
- RPS21 (ribosomal protein S21)
- RPS14 (ribosomal protein S14)
- RPL15 (ribosomal protein L15)
- PTMA (prothymosin alpha)
- RPL35 (ribosomal protein L35)
- RPL19 (ribosomal protein L19)
- RPS3A (ribosomal protein S3A)
- TMSB4X (thymosin beta 4 X-linked)
- EIF1 (eukaryotic translation initiation factor 1)
- RPS16 (ribosomal protein S16)
- RPS3 (ribosomal protein S3)
- RPS6 (ribosomal protein S6)
- MT-CYB (mitochondrially encoded cytochrome b)
- RPS4X (ribosomal protein S4 X-linked)
- UBA52 (ubiquitin A-52 residue ribosomal protein fusion product 1)
- JUND (JunD proto-oncogene, AP-1 transcription factor subunit)
- RPL10A (ribosomal protein L10a)
- RPL30 (ribosomal protein L30)
- EEF1A1 (eukaryotic translation elongation factor 1 alpha 1)
- RPL36 (ribosomal protein L36)
- MT-ND3 (mitochondrially encoded NADH dehydrogenase 3)
- RPL37 (ribosomal protein L37)
- RPS23 (ribosomal protein S23)
- MT-CO1 (mitochondrially encoded cytochrome c oxidase I)
- RPL39 (ribosomal protein L39)
- CD52 (CD52 molecule)
- RPL12 (ribosomal protein L12)
- RPL18A (ribosomal protein L18a)
- RPL3 (ribosomal protein L3)
- RPS7 (ribosomal protein S7)
- MT-CO3 (mitochondrially encoded cytochrome c oxidase III)
- RPL35A (ribosomal protein L35a)
- RPL11 (ribosomal protein L11)
- RPS25 (ribosomal protein S25)
- MT-ND1 (mitochondrially encoded NADH dehydrogenase 1)
- LAPTM5 (lysosomal protein transmembrane 5)
- HLA-B (major histocompatibility complex, class I, B)
- RPL6 (ribosomal protein L6)
- MT-CO2 (mitochondrially encoded cytochrome c oxidase II)
- ZFP36L2 (ZFP36 like 2 zinc finger CCCH-type)
- RPS15A (ribosomal protein S15a)
- RPL29 (ribosomal protein L29)
- RPS9 (ribosomal protein S9)
- RPL18 (ribosomal protein L18)
- TSC22D3 (TSC22 domain family member 3)
- NACA (nascent polypeptide associated complex subunit alpha)
- RPL41 (ribosomal protein L41)
- TMSB10 (thymosin beta 10)
- RPL37A (ribosomal protein L37a)
- RACK1 (receptor for activated C kinase 1)
- EEF2 (eukaryotic translation elongation factor 2)
- RPS24 (ribosomal protein S24)
- MT-ND4 (mitochondrially encoded NADH dehydrogenase 4)
- RPS15 (ribosomal protein S15)
- RPL9 (ribosomal protein L9)
- RPLP1 (ribosomal protein lateral stalk subunit P1)
- TXNIP (thioredoxin interacting protein)
- RPS8 (ribosomal protein S8)
- RPL13A (ribosomal protein L13a)
- RPS27 (ribosomal protein S27)
- TPT1 (tumor protein, translationally-controlled 1)
- RPS19 (ribosomal protein S19)
